# GOBP_CYTOPLASMIC_TRANSLATIONAL_INITIATION

Organism: Mus musculus
Source: MSigDB 2026.2.Mm, GO biological process

cytoplasmic translational initiation

Members (50):
Eif2ak4, Hhex, Mettl3, Eif3a, Sh3bgrl, Eif3i, Eif3k, Mif4gd, Mcts2, Gsk3b, Denr, Rbm4, Pkp1, Eif2b4, Eif2s3x, Eif3c, Eif3d, Nck1, Ythdf2, Eif3m, Eif4a1, Eif4ebp1, Eif3g, Eif2b5, Eif2b2,
Eif2s3y, Ncbp2, Eif3f, Eif3b, Impact, Eif5, Dhx29, Slbp, Eif2s2, Eif2b3, Eif3h, Eif2b1, Eif3j2, Eif3j1, Ncbp1, Fxr1, Eif2d, Mtif2, Akt2, Eif3l, Rpl13a, Eif4a2, Mcts1, Fbxo4, Eif3e

Exact source: GO:0002183
